Transcription factor: TBX5 (T-box transcription factor 5)
Species: Homo sapiens
Database: ChEA3 tissue library, upper GI
Content: genes co-expressed with the factor in samples of this tissue

Co-expressed genes (300):
RP4-781L3.1, CTD-2015B23.2, BMPR1AP1, PGGT1BP1, ANKRD26P4, RP11-26H16.4, PROS2P, CPNE9, NLRP6, NPIPB8, TGM7, AC007325.3, AC023491.1, HNRNPKP2, TAS1R1, PPP1R14D, RPTN, TLDC2, HERC2P10, TMSB4Y, RP4-725G10.3, FCRLB, LY75-CD302, PIGCP1, MROH7-TTC4,
RPL23AP17, PKHD1L1, RP4-775C13.1, CILP, RP5-877J2.1, RP11-540D14.8, IPO7P1, PDCD6IPP1, KCNG3, AGTR1, RASA4DP, PITX2, IL18R1, DPY19L1P2, ZC3H11B, CHADL, SLC43A3, CTD-2554C21.1, MFAP3L, PIK3R5, TMEM170B, AC009065.1, EEF1A1P3, CORO6, SLC10A6,
ZNF324B, GPAT3, FOXD1, KLHL2P1, GNLY, IL24, B3GALT4, POM121B, PTPN22, CCN3, C4B_2, RP11-381O7.3, ICAM5, ZNF319, RP11-488C13.1, RP11-514O12.4, F8, PRDM8, SYS1-DBNDD2, NUS1P1, DNASE1L1, KLHDC7B, PLB1, PTPN18, CLDN16,
GCH1, TNFRSF10D, PLPP7, CCT6A2P, AC007318.5, SGMS2, APOBEC3F, TMEM229B, STX1B, TPI1P1, BCL6B, P2RX1, PGR, SLC27A6, IL2RA, ATP8B2, LONRF3, STARD8, AL513122.2, PIWIL4, S100A4, RP11-174O3.3, PTPRB, RGS18, IRAK3,
PVRIG, KBTBD11, RP11-458D21.5, FZD4, TOB1, DNM1P47, PCGF5, CDK3, LATS2, SHF, SH3PXD2B, PODXL, CD4, UBE2Q2P16, SLC43A1, CTD-3138B18.4, BBC3, IRF9, ACP5, TACR2, ASIC1, SAP30L, RAB11FIP3, MS4A4A, TCAF1P1,
BCL2A1, ABHD14B, TOR1AIP1, CAB39L, SPDYE6, STAT5B, CSF2RB, UBASH3B, ZFAT, AC073052.1, RPRM, MTATP6P2, RAB3IL1, ARHGAP10, KAZN, PLEKHO1, ST8SIA6, ZBTB47, KCTD19, ADM, KLF17, SUN2, MS4A6A, PTPRO, GIMAP8,
MFHAS1, PAQR5, CAVIN2, ADPRH, CMKLR1, AGO2, CD69, C4A, KLHL11, NCKAP5L, SEC22C, TNFRSF10C, CARMIL2, ACP2, LARP6, RP11-611O2.3, DOCK2, FASTKD4, IL15RA, CEP128, SLIT3, ITGAM, SHKBP1, MAMLD1, MSNP1,
RAB31, RPL6P27, CATSPERH, RPS10P3, GIMAP1, POU3F3, OGFRL1, RP11-497H16.7, ZNF512, STX3, CRY2, MRC1, VAC14, TXNDC11, SPDYA, TMT1A, GCOM1, AMIGO3, RPL21P5, KCNE3, SHE, GIPC2, ROBO4, PMEL, FHL1,
MOGS, CACNA1C, AC006116.20, MYL9, RPL23A, ARL11, ZYX, VWF, PLCL2, IQSEC1, CAMTA2, THBD, TGFB3, RP13-198D9.4, GALNT11, F13A1, RP11-123K3.4, SMTN, PPP1R37, KANSL1L, NR3C2, LAMA2, CYB5R4, CASP1, PDIA3P1,
DCP2, RASSF5, RBMX, AOC3, CSPG4, WASF1, WDR44, RALGDS, NIF3L1, NCKAP1L, PRRX1, CITED4, BNIP3P28, TMEM150A, TGFBR1, ATP8A2, KIF13A, FGL2, ADD1, BRSK1, RP11-204M4.2, GBP2, MAMDC2, HAPSTR1, SMG1P7,
PLCB3, HMCN1, SLC17A5, MLIP, TLL1, PKD1P5, ITPKB, MIDN, CTD-2124B8.2, ATL3, DES, GTF2IRD2P1, AC069368.3, UBR7, MTURN, HOMER2, RPL7P9, LUZP1, RP3-468K18.7, NNMT, ERLEC1P1, ATG101, KIAA0040, MCAM, CALCRL,
AGFG2, CXCL12, FFAR2, FAM78A, CASQ2, TRIM25, RSPH10B2, KDR, C3, RIPK3, DEFB109D, ARMC5, USP31, FCGR2C, RP11-541E12.1, DDX59, MPP4, ETF1, SPATA2, CHRDL1, NICN1, PLCB4, RP11-889L3.1, DAPK3, NDST2
